Gene set: MP_ABNORMAL_INTESTINE_DEVELOPMENT
Species: Mus musculus
Database: MSigDB 2026.2.Mm, Mammalian Phenotype Ontology
Description: abnormal formation of the digestive tube passing from the stomach to the anus
Exact source: MP:0010158

Members (12):
Cep135 Cplane1 Ercc5 Foxl1 Igf2bp1 Lgr4 Nkx2-3 Nsun2 Pex5 Psph Setd5 Tlr4
